Disease: Jackson-Weiss syndrome
Species: Xenopus laevis
Database: Alliance of Genome Resources disease annotations
Description: A syndrome characterized by craniosynostosis, midfacial hypoplasia, and foot malformations that has material basis in heterozygous mutation in the FGFR2 gene on chromosome 10q26.13.
Identifier: DOID:0111337
Synonyms: acrocephalosyndactyly Jackson Weiss type; craniosynostosis, midfacial hypoplasia, and foot abnormalities; craniosynostosis-midfacial hypoplasia-foot abnormalities syndrome; enlarged great toes and craniofacial abnormalities; JWS
Parent terms: is a autosomal recessive disease; is a syndrome; is a craniosynostosis; is a Congenital Foot Deformities
Evidence codes: IEA electronic annotation

Associated genes (4):
- fgfr1.S (fibroblast growth factor receptor 1 S homeolog): implicated via orthology, IEA based on FGFR1 (Hsa)
- fgfr2.S (fibroblast growth factor receptor 2 S homeolog): implicated via orthology, IEA based on FGFR2 (Hsa)
- fgfr2.L (fibroblast growth factor receptor 2 L homeolog): implicated via orthology, IEA based on FGFR2 (Hsa)
- fgfr1.L (fibroblast growth factor receptor 1 L homeolog): implicated via orthology, IEA based on FGFR1 (Hsa)
